GO term: positive regulation of cGAS/STING signaling pathway
Species: Sus scrofa
Database: Gene Ontology annotations
Description: Any process that activates or increases the frequency, rate or extent of of cGAS/STING signaling pathway.
Identifier: GO:0141111
Parent terms: is a regulation of cytoplasmic pattern recognition receptor signaling pathway; is a positive regulation of pattern recognition receptor signaling pathway; is a positive regulation of intracellular signal transduction
Regulates: positively regulates cGAS/STING signaling pathway
Aspect: biological process
Evidence codes: IEA electronic annotation; ISS sequence or structural similarity

Genes annotated directly (2):
- SYK (spleen associated tyrosine kinase): involved in, IEA; ISS
- TRIM10 (tripartite motif containing 10): involved in, IEA; ISS

Genes annotated directly: involved in, IEA (9):
BTK, HERC5, KAT2A, MARCHF5, MUL1, PIKFYVE, RNF39, TRIM69, ZDHHC9
